# age related macular degeneration 14

Organism: Homo sapiens
Source: Rat Genome Database disease ontology annotations
Evidence codes: IAGP association of genotype and phenotype

An age related macular degeneration associated with variation at or near the C2 and CFB genes on chromosome 6p21.

Genes annotated directly (4):
- ABCA4 (ATP binding cassette subfamily A member 4): IAGP from ClinVar PMID:10090887
- C2 (complement C2): IAGP from ClinVar; IAGP from OMIM; IAGP from ClinVar PMID:17576681; 2 more
- CFB (complement factor B): IAGP from ClinVar PMID:20108004; IAGP from ClinVar PMID:20513133; IAGP from ClinVar PMID:25741868 | susceptibility, IAGP from OMIM
- FBLN5 (fibulin 5): IAGP from ClinVar PMID:15269314; IAGP from ClinVar PMID:21576112

Identifier: DOID:0110026
Synonyms: ARMD14
Parent terms: is a age related macular degeneration
